# head paraxial mesenchyme

Organism: Mus musculus
Source: Alliance of Genome Resources curated wild-type expression
Aspect: anatomical structure

Genes expressed here (21):
- Meox1 (mesenchyme homeobox 1): (TS12, RNA in situ) PMID:11290295; (TS13, RNA in situ) PMID:8565836; 2 more
- Foxc1 (forkhead box C1): (TS12, RNA in situ) PMID:8375339
- Fst (follistatin): (TS13, RNA in situ) PMID:7600958; (TS14, RNA in situ) PMID:7600958; 1 more
- Cited2 (Cbp/p300-interacting transactivator, with Glu/Asp-rich carboxy-terminal domain, 2): (TS14, RNA in situ) PMID:9533950; (TS13, RNA in situ) PMID:9533950
- Col2a1 (collagen, type II, alpha 1): (TS13, RNA in situ) PMID:9119111
- Gli1 (GLI-Kruppel family member GLI1): (TS13, RNA in situ) PMID:8150204
- Foxd2 (forkhead box D2): (TS13, RNA in situ) PMID:9510020
- Igf2 (insulin-like growth factor 2): (TS12, RNA in situ) PMID:1964408
- Sox9 (SRY (sex determining region Y)-box 9): (TS13, RNA in situ) PMID:9119111
- Tbx18 (T-box18): (TS14, RNA in situ) PMID:11118889; (TS12, RNA in situ) PMID:11118889; 1 more
- Nbl1 (NBL1, DAN family BMP antagonist): (TS12, RNA in situ) PMID:10208746
- Tcf15 (transcription factor 15): (TS12, RNA in situ) PMID:7597044; (TS13, RNA in situ) PMID:7729571; 1 more
- Fgf8 (fibroblast growth factor 8): (TS12, RNA in situ) PMID:7768185; (TS12, RNA in situ) PMID:10964471
- Cer1 (cerberus 1, DAN family BMP antagonist): (TS13, RNA in situ) PMID:9501024
- Hoxd4 (homeobox D4): (TS13, RNA in situ) PMID:10654602
- Hoxc9 (homeobox C9): (TS14, RNA in situ) PMID:9716520
- Prickle1 (prickle planar cell polarity protein 1): (TS12, RNA in situ) PMID:17937400
- Epha7 (Eph receptor A7): (TS12, RNA in situ) PMID:8806819
- Hoxc8 (homeobox C8): (TS13, RNA in situ) PMID:12917291
- Lfng (LFNG O-fucosylpeptide 3-beta-N-acetylglucosaminyltransferase): (TS13, RNA in situ) PMID:9187150
- Six1 (sine oculis-related homeobox 1): (TS13, RNA in situ) PMID:7720577

Further genes annotated to more specific terms (56):
- Actc1 (actin, alpha, cardiac muscle 1)
- Aplnr (apelin receptor)
- Arid5b (AT-rich interaction domain 5B)
- Bmp5 (bone morphogenetic protein 5)
- Cdx1 (caudal type homeobox 1)
- Cited1 (Cbp/p300-interacting transactivator with Glu/Asp-rich carboxy-terminal domain 1)
- Crabp1 (cellular retinoic acid binding protein I)
- Daam1 (dishevelled associated activator of morphogenesis 1)
- Daam2 (dishevelled associated activator of morphogenesis 2)
- Dll1 (delta like canonical Notch ligand 1)
- Dtna (dystrobrevin alpha)
- Egln3 (egl-9 family hypoxia-inducible factor 3)
- Fgf18 (fibroblast growth factor 18)
- Fgfr1 (fibroblast growth factor receptor 1)
- Fgfr2 (fibroblast growth factor receptor 2)
- Fgfr4 (fibroblast growth factor receptor 4)
- Fn1 (fibronectin 1)
- Foxc2 (forkhead box C2)
- Fscn1 (fascin actin-bundling protein 1)
- Gja1 (gap junction protein, alpha 1)
- Grem1 (gremlin 1, DAN family BMP antagonist)
- Gtf2ird1 (general transcription factor II I repeat domain-containing 1)
- Hoxa1 (homeobox A1)
- Hoxa3 (homeobox A3)
- Hs6st2 (heparan sulfate 6-O-sulfotransferase 2)
- Htr2b (5-hydroxytryptamine (serotonin) receptor 2B)
- Jade1 (jade family PHD finger 1)
- Lbx1 (ladybird homeobox 1)
- Lmo2 (LIM domain only 2)
- Mef2a (myocyte enhancer factor 2A)
- Mef2c (myocyte enhancer factor 2C)
- Mycn (Mycn proto-oncogene, bHLH transcription factor)
- Myf5 (myogenic factor 5)
- Myog (myogenin)
- Ncam1 (neural cell adhesion molecule 1)
- Notch1 (notch 1)
- Pax1 (paired box 1)
- Pax3 (paired box 3)
- Pdgfa (platelet derived growth factor, alpha)
- Pdgfra (platelet derived growth factor receptor, alpha polypeptide)
- Prtg (protogenin)
- Ptch1 (patched 1)
- Ptk7 (PTK7 protein tyrosine kinase 7)
- Rara (retinoic acid receptor, alpha)
- Rbpj (recombination signal binding protein for immunoglobulin kappa J region)
- Sall1 (spalt like transcription factor 1)
- Sdc1 (syndecan 1)
- Shroom3 (shroom family member 3)
- Snai1 (snail family zinc finger 1)
- Snai2 (snail family zinc finger 2)
- Sp5 (trans-acting transcription factor 5)
- Tgfb2 (transforming growth factor, beta 2)
- Uncx (UNC homeobox)
- Wnt11 (WNT family member 11)
- Zic3 (zinc finger protein of the cerebellum 3)
- Zmiz2 (zinc finger, MIZ-type containing 2)

Identifier: EMAPA:16171
Parent terms: is a paraxial mesenchyme; part of head mesenchyme
Child terms with annotated genes: head somite (66); somite 01 (9); somite 02 (8); somite 03 (6); somite 04 (6)
